Relations of Homo sapiens CIDEC in curated interaction databases, through Pathway Commons

CIDEC interacts with AMFR (BioGRID) [PMID 28656280]; CIDEA (BioGRID) [PMID 19843876]; EGR1 (BioGRID) [PMID 24742676]; GSTT1 (BioGRID) [PMID 33961781]; KLHL20 (BioGRID) [PMID 32296183]; METTL15 (IntAct/BioGRID) [PMID 32296183]; NR0B2 (IntAct/BioGRID) [PMID 32296183]; PRSS2 (IntAct/BioGRID) [PMID 28514442]; SPATA12 (IntAct/BioGRID) [PMID 32296183]; TOP1 (IntAct/BioGRID) [PMID 28514442]; UFSP1 (IntAct/BioGRID) [PMID 32296183]; VCP (BioGRID) [PMID 23383273]; ZBTB42 (IntAct/BioGRID) [PMID 32296183].